positive regulation of transcription from RNA polymerase II promoter by galactose
Candida tropicalis MYA-3404, Gene Ontology annotations

Any process involving galactose that activates or increases the rate of transcription from an RNA polymerase II promoter.

Identifier: GO:0000435
Synonyms: up regulation of transcription from RNA polymerase II promoter by galactose; up-regulation of transcription from RNA polymerase II promoter by galactose; upregulation of transcription from RNA polymerase II promoter by galactose
Parent terms: is a positive regulation of transcription by galactose; is a regulation of transcription from RNA polymerase II promoter by galactose; is a carbon catabolite activation of transcription from RNA polymerase II promoter
Aspect: biological process
Evidence codes: IEA electronic annotation

Genes annotated directly: acts upstream of or within, IEA (4):
- RTG1 (Rtg1p)
- REP1 (Rep1p)
- RTG3 (Rtg3p)
- CTRG_03606 (uncharacterized protein)
